Organism: Homo sapiens
Source: Harmonizome dataset GO Biological Process Annotations 2023
Set type: biological process
Association: gene-biological process associations from curated gene annotations
Measurement: association by literature curation

Genes (27):
- PCDHGB4 (protocadherin gamma subfamily B, 4)
- CDH10 (cadherin 10)
- CDH15 (cadherin 15)
- CDHR3 (cadherin related family member 3)
- CDH2 (cadherin 2)
- PLEKHA7 (pleckstrin homology domain containing A7)
- CDH11 (cadherin 11)
- DCHS1 (dachsous cadherin-related 1)
- CDH13 (cadherin 13)
- CDHR2 (cadherin related family member 2)
- CDH8 (cadherin 8)
- CDH3 (cadherin 3)
- CDH4 (cadherin 4)
- CDH26 (cadherin 26)
- SF3B4 (splicing factor 3b subunit 4)
- FER (FER tyrosine kinase)
- CDH22 (cadherin 22)
- CDH6 (cadherin 6)
- CDH5 (cadherin 5)
- CDH12 (cadherin 12)
- CTNND1 (catenin delta 1)
- CDH17 (cadherin 17)
- CDH18 (cadherin 18)
- MMP24 (matrix metallopeptidase 24)
- CDH1 (cadherin 1)
- CDH9 (cadherin 9)
- CDH7 (cadherin 7)

Set: cell-cell adhesion mediated by cadherin
The attachment of one cell to another cell via a cadherin, transmembrane proteins having repeating extracellular calcium ion binding domains. (Gene Ontology, GO_0044331)
Link: http://amigo.geneontology.org/amigo/term/GO_0044331
